Organism: Homo sapiens
Source: Enrichr library lncHUB lncRNA Co-Expression
Set type: genes whose expression correlates most with the named gene across public RNA-seq samples
Resource: https://amp.pharm.mssm.edu/lnchub/

Genes (100):
ACAP1 ADA AIF1 APBB1IP ARHGAP15 ARHGAP4 ARL5C ARPP21 ATP6AP1L BCL11B C12orf42 C17orf67 CARMIL2 CBFA2T3 CCR9 CD1A CD1B CD1C CD1D CD1E CD2 CD247 CD3D CD3E CD3G
CD4 CD6 CD7 CD8A CD8B CD8B2 CD99 CDKN2D CNPY3 CXorf65 DEF6 DNTT E2F2 ELOVL4 FAM78A FERMT3 FLT3LG GAL3ST4 GMFG GPSM3 GRAP GRAP2 HCST HMHB1 ITK
LAIR1 LAT LCK LEF1 LIMD2 LTB MTRFR MZB1 NAT14 NEURL2 NFATC3 NUDT1 OR10R2 PITPNM2 PPM1M PRMT7 PSMB11 PTCRA PTPRCAP PVRIG RAG2 RASAL3 RGS10 RHOH RNASEH2B
RPLP2 SASH3 SELPLG SEPTIN1 SH2D1A SH2D7 SH3TC1 SIT1 SLA SLAMF1 SMPD3 SNX20 TBATA TBC1D10C TCF7 THEMIS TIPE2 TMEM131L TMIGD2 TRAF3IP3 TRAT1 UBASH3A VAV1 WAS ZAP70

Gene set: LINC02611
